Organism: Homo sapiens
Source: Harmonizome dataset GeneRIF Biological Term Annotations
Set type: biological term
Association: gene-biological term associations from literature-supported statements describing functions of genes
Measurement: association by literature curation

Genes (1606):
A2M, ABCA3, ABCB1, ABCB4, ABCC1, ABCC8, ABCG2, ABL1, ABL2, ACD, ACE, ACE2, ACIN1, ACKR1, ACKR2, ACKR3, ACKR5, ACP5, ACTA1, ACTA2, ACTC1, ACTN3, ADA, ADAM12, ADAM28,
ADAM33, ADAMTS13, ADCYAP1, ADCYAP1R1, ADH1B, ADH1C, ADIPOQ, ADIPOR1, ADIPOR2, ADM, ADM2, ADORA2A, ADORA2B, ADRA2A, ADRB1, ADRB2, AFP, AGER, AGT, AGTR1, AGTR2, AHI1, AHR, AHSG, AICDA,
AIFM1, AKAP12, AKR1B1, AKR1B10, AKT1, ALB, ALDH2, ALOX15, ALOX5AP, ALPK1, ALPL, ALPP, AMFR, AMPD1, ANG, ANGPT1, ANGPT2, ANGPTL2, ANKS6, ANPEP, ANXA1, ANXA5, AOAH, AOC3, APAF1,
APLN, APLNR, APOA1, APOA5, APOBEC3B, APOBEC3G, APOC3, APOE, APOH, APOL1, APOM, APP, AQP1, AQP2, AQP3, AQP4, AQP5, AQP8, AR, ARF1, ARG2, ARHGAP26, ARHGEF6, ARID1B, ARL11,
ARNT, ARRB1, ARSD, ASXL1, ATG16L1, ATG4B, ATM, ATP2A1, ATP2A2, ATP2C1, ATP4A, ATP5PB, ATP8B1, AURKA, AURKB, AVP, AXL, AZGP1, B2M, B3GAT1, BAALC, BACH2, BAG3, BAK1, BANK1,
BAX, BBC3, BCL11A, BCL2, BCL2A1, BCL2L1, BCL2L11, BCL2L12, BCL3, BCL6, BCORL1, BCR, BDKRB2, BDNF, BECN1, BGLAP, BID, BIRC2, BIRC3, BIRC5, BIRC8, BLK, BLVRA, BMI1, BMP2,
BMP4, BMP7, BMPR2, BPI, BPIFA1, BRAF, BRCA1, BRINP3, BSG, BTG1, BTG4, BTK, BTN2A1, BTNL2, C1QTNF1, C2, C3, C3AR1, C4A, C4B, C5, C5AR1, C9, CA1, CA2,
CACNA1A, CACNA1C, CACNA2D3, CACNB2, CACNG2, CALCA, CALCB, CALCRL, CALR, CAMK2D, CAMK2G, CAMP, CAPN1, CAPNS1, CARD9, CASP1, CASP3, CASP8, CASP9, CASR, CAT, CAV1, CBL, CBLB, CCDC50,
CCKBR, CCL11, CCL13, CCL15, CCL17, CCL18, CCL19, CCL2, CCL20, CCL21, CCL22, CCL23, CCL24, CCL26, CCL27, CCL3, CCL3L1, CCL4, CCL5, CCL7, CCN1, CCN2, CCN3, CCNB1, CCND1,
CCNE1, CCP110, CCR1, CCR2, CCR3, CCR4, CCR5, CCR7, CCR8, CD14, CD160, CD163, CD180, CD19, CD1A, CD1C, CD1D, CD2, CD200, CD200R1, CD209, CD226, CD24, CD244, CD247,
CD27, CD274, CD276, CD28, CD33, CD34, CD36, CD37, CD38, CD4, CD40, CD40LG, CD44, CD5, CD59, CD63, CD69, CD7, CD70, CD74, CD79A, CD79B, CD81, CD83, CD86,
CD8A, CDC25B, CDH1, CDH11, CDH13, CDH5, CDK4, CDK7, CDK9, CDKN1A, CDKN1B, CDKN2A, CDX1, CDX2, CEBPB, CEL, CEMIP2, CETP, CFB, CFH, CFHR5, CFI, CFTR, CHEK2, CHGA,
CHI3L1, CHIA, CHIT1, CHRNA1, CHRNA3, CHRNA5, CHRNA7, CHRNB4, CHUK, CIITA, CIP2A, CKMT1B, CLCA1, CLCN2, CLCN3, CLDN1, CLDN19, CLDN2, CLEC9A, CLLU1, CLOCK, CLU, CNDP1, CNR1, CNR2,
CNSN, CNTF, CNTN2, COL18A1, COL1A2, COL3A1, COL4A3, COL4A4, COL5A1, COL6A5, COMT, COPS5, CORIN, CP, CPA3, CPB2, CPT1A, CR1, CR2, CREB1, CRH, CRHR1, CRISP3, CRK, CRKL,
CRLF2, CRLS1, CRP, CRY1, CSF1R, CSF2, CSF3, CSF3R, CSNK2A1, CSNK2B, CST2, CST3, CST7, CTLA4, CTNNB1, CTRC, CTSB, CTSC, CTSG, CTSK, CTSL, CTSS, CUBN, CUEDC2, CX3CL1,
CX3CR1, CXCL1, CXCL10, CXCL11, CXCL12, CXCL13, CXCL14, CXCL16, CXCL5, CXCL8, CXCL9, CXCR1, CXCR2, CXCR3, CXCR4, CXCR5, CXCR6, CYBA, CYBB, CYLD, CYP11B2, CYP19A1, CYP1A1, CYP1A2, CYP1B1,
CYP21A2, CYP2A6, CYP2B6, CYP2C19, CYP2C8, CYP2C9, CYP2D6, CYP2E1, CYP2F1, CYP2R1, CYP3A4, CYP3A5, CYP7B1, CYSLTR1, DAOA, DAPK1, DBH, DCTN4, DDAH1, DDAH2, DDIT3, DDIT4, DDR1, DDX3X, DDX43,
DDX5, DECR1, DEFA1, DEFA3, DEFA4, DEFB1, DEFB4A, DEFT1P, DEFT1P2, DEK, DEPDC5, DHCR7, DICER1, DISC1, DKK1, DLC1, DLEU1, DLEU2, DMD, DNAH5, DNMT3A, DNMT3B, DOK1, DOK2, DPP4,
DPP7, DPP8, DPP9, DRD2, DRD3, DSG3, DUOX1, DUOX2, DUP2Q31.1, EBAG9, EBI3, EDN1, EFEMP2, EFNA4, EGF, EGFR, EGLN1, EGLN3, EGR1, EHMT2, EIF2A, EIF2AK2, EIF4E, EIF4EBP1, ELANE,
ELN, EMP1, EN2, ENG, ENPP1, ENPP2, ENTPD1, EOMES, EPAS1, EPCAM, EPHA2, EPHX1, EPHX2, EPO, ERBB2, ERBB3, ERBB4, ERCC1, ERCC2, ERN1, ESR1, ESR2, ETNK1, ETS2, ETV6,
EZH2, F10, F11, F12, F13A1, F2, F2R, F2RL1, F3, F5, F7, FABP1, FABP4, FADS1, FADS2, FAM13A, FAP, FAS, FASLG, FASN, FAT1, FBXO11, FCAR, FCER1A, FCER1G,
FCER2, FCGR1A, FCGR2A, FCGR2B, FCGR3A, FCGR3B, FCMR, FCN2, FCRL1, FCRL2, FCRL3, FCRL4, FCRL5, FCRL6, FGA, FGF1, FGF19, FGF2, FGF21, FGF23, FGF3, FGF7, FGFR1, FGFR3, FGG,
FHIT, FIP1L1, FLG, FLNA, FLT1, FLT3, FLT4, FMNL1, FMO3, FMOD, FMR1, FN1, FNDC5, FOXA3, FOXO3, FOXP1, FOXP3, FOXQ1, FPR2, FTH1, FTL, FURIN, FUT4, FYN, G6PC3,
G6PD, GABBR1, GABRA1, GABRB3, GADD45A, GAL, GAS2, GAS6, GAST, GATA1, GATA2, GATA3, GBP1, GBP5, GC, GCG, GCH1, GCKR, GDF15, GDNF, GFAP, GFER, GFPT2, GGT1, GH1,
GHR, GHRL, GJA1, GJB1, GJB2, GLA, GLRA1, GNA12, GNAS, GNB3, GNLY, GOLM1, GOT1, GP2, GPC3, GPNMB, GPR183, GPR37, GPT, GPX1, GRB2, GRB7, GREM1, GRIN1, GRIN2A,
GRIN2B, GRIN2D, GRIN3B, GRK2, GRN, GSK3A, GSK3B, GSN, GSR, GSTA1, GSTM1, GSTM3, GSTO1, GSTP1, GSTT1, GUCA2B, GUSB, GYPA, GZMA, GZMB, H19, H2AX, H6PD, HABP2, HAMP,
HAVCR1, HAVCR2, HBA1, HBB, HCLS1, HCN2, HCP5, HCST, HDAC11, HDAC2, HDAC5, HDAC9, HDC, HES1, HEXB, HFE, HGF, HHEX, HHIP, HIF1A, HIPK2, HK1, HK2, HLA-A, HLA-B,
HLA-C, HLA-DPA1, HLA-DPB1, HLA-DQA1, HLA-DQB1, HLA-DRA, HLA-DRB1, HLA-E, HLA-G, HMGA2, HMGB1, HMMR, HMOX1, HNF1A, HNF1B, HNF4A, HNMT, HNRNPH1, HOXA10, HOXA11, HOXA4, HOXA9, HP, HRAS, HSD11B1,
HSD11B2, HSP90AA1, HSPA1A, HSPA1B, HSPA1L, HSPA4, HSPA5, HSPB1, HSPB2, HSPD1, HSPG2, HTATIP2, HTR1A, HTR1B, HTR2A, HTR2C, ICAM1, ICAM3, ICOS, ID4, IDH1, IDH2, IDO1, IDO2, IFI16,
IFI27, IFIH1, IFNA1, IFNA2, IFNAR1, IFNAR2, IFNB1, IFNG, IFNGR1, IFNGR2, IFNL1, IFNL2, IFNL3, IFNLR1, IGES, IGF1, IGF2, IGFBP2, IGFBP3, IGH, IGHD, IGHD3-3, IGHE, IGHM, IGHV3-21,
IGHV3-7, IGK, IGKC, IGL, IKBKB, IKZF1, IL10, IL10RB, IL11, IL12A, IL12B, IL12RB2, IL13, IL13RA1, IL15, IL16, IL17A, IL17F, IL17RA, IL18, IL19, IL1A, IL1B, IL1R1, IL1R2,
IL1RAP, IL1RN, IL2, IL21, IL21R, IL22, IL22RA1, IL23A, IL24, IL26, IL27, IL2RA, IL3, IL31, IL32, IL33, IL33R, IL36G, IL4, IL4R, IL5, IL5RA, IL6, IL6R, IL6ST,
IL7, IL7R, IL9, ILF2, ILF3, ILK, INHBA, INPP5D, INPPL1, INS, IRAK3, IRAK4, IREB2, IRF1, IRF3, IRF4, IRF7, IRF8, IRS2, ISG15, ITGA2, ITGA4, ITGA5, ITGAV, ITGAX,
ITGB1, ITGB3, ITGB6, ITGB7, ITLN1, ITPA, JAK2, JARID2, JPH3, JUN, JUNB, JUP, KCND3, KCNE1, KCNE3, KCNH2, KCNIP2, KCNJ10, KCNJ2, KCNMA1, KCNMB1, KCNN1, KCNN2, KCNN4, KCNQ1,
KCNRG, KCNS1, KDM1A, KDM5A, KDM5D, KDM6A, KDR, KIF1B, KIF5B, KIR2DL1, KIR2DL2, KIR2DL3, KIR2DS1, KIR2DS2, KIR2DS3, KIR2DS4, KIR3DL1, KIT, KITLG, KL, KLF2, KLK3, KLRC1, KLRD1, KLRG1,
KLRK1, KMT2A, KNG1, KRAS, KRT10, KRT18, KRT20, KRT7, KRT8, LAMB2, LAMP3, LCE3B, LCE3C, LCN2, LDHC, LDOC1, LECT2, LEF1, LEP, LEPQTL1, LEPR, LGALS1, LGALS3, LGALS9, LIF,
LILRA3, LIPC, LMAN1, LNX1, LNX2, LOC100289290, LORICRIN, LPIN1, LPL, LRBA, LRP2, LRRK2, LTA, LTB, LTC4S, LTF, LY75, LYN, LYZ, MADCAM1, MADD, MAG, MAOA, MAP2K7, MAP3K7,
MAPK1, MAPK14, MAPK3, MAPK8, MAPKAPK2, MARK2, MASP2, MAZ, MBL2, MCAM, MCL1, MCM6, MDK, MDM2, MDM4, MECOM, MECP2, MEF2A, MEF2C, MET, MGAT4A, MGMT, MGP, MIA2, MICA,
MICB, MIF, MIR1-1, MIR101-1, MIR106B, MIR10A, MIR122, MIR125A, MIR125B1, MIR133A1, MIR138-1, MIR138-2, MIR142, MIR143, MIR144, MIR146A, MIR150, MIR155, MIR15A, MIR16-1, MIR17, MIR17HG, MIR181A1, MIR181A2, MIR181B1,
MIR18A, MIR196A2, MIR196B, MIR199A1, MIR199A2, MIR199B, MIR21, MIR210, MIR215, MIR216A, MIR219A1, MIR221, MIR222, MIR223, MIR26B, MIR29B1, MIR29B2, MIR29C, MIR30A, MIR30E, MIR31, MIR326, MIR328, MIR34A, MIR34B,
MIR34C, MIR451A, MIR494, MIR564, MIR571, MIR608, MIR652, MIR665, MIR9-3, MIRLET7B, MKI67, MKNK1, MLH1, MLLT3, MME, MMP1, MMP12, MMP13, MMP14, MMP2, MMP25, MMP3, MMP7, MMP8, MMP9,
MPL, MPO, MPZ, MR1, MS4A1, MS4A2, MSI2, MSR1, MSTN, MT-CO2, MT-TI, MT1A, MTDH, MTHFD1, MTHFR, MTOR, MTR, MTTP, MUC1, MUC16, MUC2, MUC5AC, MUC5B, MUC6, MUC7,
MUC8, MUTYH, MX1, MYC, MYD88, MYH9, MYL2, MYO18A, MYO7B, MZB1, NAMPT, NAT2, NCAM1, NCF1, NCF1C, NCF2, NCF4, NEWENTRY, NFAT5, NFATC1, NFE2L2, NFIX, NFKB1, NFKBIA, NFKBIL1,
NGF, NGFR, NHEJ1, NKX2-5, NLRP3, NLRX1, NOD2, NOS1, NOS2, NOS3, NOTCH1, NOTCH2, NOX1, NOX5, NPHP1, NPHS2, NPM1, NPPA, NPPB, NPPC, NPS, NPSR1, NPTX2, NPY, NQO1,
NR1H4, NR1I2, NR3C1, NR3C2, NR5A2, NRAS, NRF1, NRG1, NRP1, NT5E, NTF3, NTRK1, NTRK2, NTS, NUDT1, NUMB, OAS1, OAS2, OGDH, OGG1, OPRL1, OPRM1, OPTN, ORAI1, ORM1,
ORMDL3, OSBP2, OSM, OXT, P2RX3, P2RX5, P2RX7, P2RY12, PADI1, PAPPA, PARP1, PAX5, PCA3, PCBP2, PCM1, PCNA, PCSK2, PCSK9, PDCD1, PDCD1LG2, PDCD5, PDE3A, PDE3B, PDE4A, PDE4B,
PDE4D, PDE5A, PDE7B, PDGFB, PDGFC, PDGFD, PDGFRA, PDGFRB, PDIA3, PDIA6, PDK1, PDPN, PDSS1, PDX1, PECAM1, PEG10, PEPD, PER2, PER3, PGC, PGF, PHF6, PHLPP1, PI3, PIGR,
PIK3CA, PIK3CD, PIK3CG, PIM1, PITRM1, PKN3, PLA2G2D, PLA2G4A, PLA2G7, PLAG1, PLAT, PLAU, PLAUR, PLCD1, PLCG2, PLD1, PLD2, PLG, PLK1, PLP1, PMM1, PNLIPRP2, PNOC, PNPLA3, POLG,
POMC, PON1, PON2, POSTN, POT1, POU2AF1, POU2F1, PPARA, PPARG, PPARGC1A, PRAME, PRCP, PRDM1, PRDM12, PRDM16, PRDX2, PRELP, PREP, PRF1, PRG2, PRKAA1, PRKAB1, PRKCB, PRKCD, PRKDC,
PRKN, PRL, PRNP, PROC, PROZ, PRSS1, PRSS2, PRSS3, PRTN3, PSMB9, PTBP1, PTBP2, PTEN, PTGDR, PTGDR2, PTGDS, PTGER4, PTGES, PTGIS, PTGS2, PTH, PTHLH, PTK2B, PTPA, PTPN11,
PTPN2, PTPN22, PTPN6, PTPRC, PTPRG, PTPRO, PTX3, PUM3, PVR, RAC1, RAD51, RAE1, RALA, RAPGEF1, RARRES2, RB1, RB1CC1, RBCK1, RBM15, RBP4, RBPMS2, RCBTB1, RCOR3, RELA, RELB,
REN, RETN, REXO1L1P, RHOA, RHOB, RHOH, RIGI, RIPK2, RIT1, RNASE3, RNASEL, RNLS, RNR2, ROR1, ROS1, RP1L1, RPA1, RPS6KA2, RPS6KB1, RTRAF, RUNX1, RUNX3, RYBP, RYR1, RYR2,
S100A11, S100A12, S100A7, S100A7A, S100A8, S100A9, S100B, S1PR1, SAA1, SAA@, SAMHD1, SCARB1, SCD, SCG2, SCGB1A1, SCGB3A2, SCN11A, SCN2A, SCN5A, SCN8A, SCN9A, SDC1, SELE, SELL, SELP,
SELPLG, SEMA7A, SEMG1, SEPTIN10, SERPINA1, SERPINA12, SERPINA6, SERPINB3, SERPINB4, SERPINE1, SERPINE2, SERPINF1, SET, SETBP1, SF3B1, SFRP1, SFRP2, SFTPA1, SFTPA2, SFTPB, SFTPC, SFTPD, SH2D2A, SHBG, SHC1,
SHH, SIGLEC1, SIGLEC8, SIRT1, SIRT2, SLAMF7, SLC11A1, SLC11A2, SLC12A1, SLC12A2, SLC12A3, SLC13A3, SLC16A4, SLC1A2, SLC1A3, SLC22A1, SLC22A4, SLC22A8, SLC25A19, SLC26A4, SLC28A1, SLC28A3, SLC29A2, SLC2A1, SLC2A4,
SLC4A1, SLC6A2, SLC6A3, SLC6A4, SLC8A1, SLC9A1, SLC9C1, SLCO1B3, SLIT2, SLPI, SMAD2, SMAD3, SMAD4, SMAD7, SMC3, SMO, SMPD1, SNCA, SOCS1, SOCS2, SOCS3, SOD1, SOD2, SOD3, SORL1,
SOST, SOX10, SP1, SPARC, SPHK1, SPI1, SPINK1, SPINK5, SPINT1, SPP1, SPRR1A, SPRY2, SRC, SRSF1, SRSF2, SRXN1, SST, ST8SIA4, STAB1, STAT1, STAT3, STAT4, STAT5A, STAT5B, STAT6,
STIM1, STIM2, SUZ12, SYK, SYN1, SYP, TAC1, TACR1, TANK, TAP2, TAPBP, TARDBP, TAS2R38, TBX21, TCF19, TCL1A, TEAD4, TERC, TERF1, TERF2, TERF2IP, TERT, TET1, TET2, TET3,
TF, TFF3, TFPI, TFPI2, TFRC, TG, TGFA, TGFB1, TGFB2, TGFBI, TGFBR1, TGFBR2, TGM2, THBD, THBS1, THPO, THRB, TIAM1, TIE1, TIGAR, TIGIT, TIMP1, TIMP2, TIMP3, TINF2,
TIPE2, TIRAP, TKFC, TLR1, TLR10, TLR2, TLR3, TLR4, TLR5, TLR6, TLR7, TLR8, TLR9, TMF1, TMPO, TMSB4X, TNC, TNF, TNFAIP3, TNFAIP6, TNFRSF10A, TNFRSF10B, TNFRSF10C, TNFRSF10D, TNFRSF11A,
TNFRSF11B, TNFRSF13C, TNFRSF1A, TNFRSF1B, TNFRSF4, TNFRSF6B, TNFRSF8, TNFRSF9, TNFSF10, TNFSF11, TNFSF12, TNFSF13, TNFSF13B, TNFSF14, TNFSF15, TNFSF4, TNFSF8, TNNI1, TNNI3, TNNT2, TOMM40, TP53, TP53INP1, TP53RK, TP63,
TP73, TPM3, TPO, TPSAB1, TRA, TRAF1, TRD, TREX1, TRG, TRIM26, TRIM63, TRPA1, TRPC3, TRPC6, TRPM2, TRPM8, TRPV1, TRPV4, TSLP, TTR, TWIST1, TWIST2, TWNK, TXN, TXNIP,
TYMP, TYROBP, U2AF1, UBASH3B, UCHL1, UCMA, UCN, UCN2, UCP2, UCP3, UGT1A1, UGT1A6, UGT2B17, ULBP2, UMOD, USF2, USP16, USP18, USP9X, UTS2, UTS2B, VAV3, VCAM1, VDR, VEGFA,
VEGFB, VEGFC, VIM, VIP, VIPR1, VIPR2, VKORC1, VNN1, VOPP1, VSIG4, VWF, WARS1, WFS1, WNT4, WNT5A, WT1, WTIP, XAF1, XDH, XIAP, XPC, XPO1, XRCC1, XRCC3, XRCC4,
YAP1, YWHAQ, ZAP70, ZBTB7A, ZFP36, ZFP36L1

Set: chronic
Slow, creeping onset, slow progress and long continuance of disease manifestations. (Human Phenotype Ontology, HP_0011010)
